Organism: Drosophila melanogaster
Source: FlyBase phenotype annotations (phenotypic class, or the anatomical structure affected)

Genes whose perturbation gives this phenotype (6):
- emp (epithelial membrane protein): emp<e3d1> (embryonic stage) PMID:37706489
- Gli (Gliotactin): Gli<dv3> (P-stage, somatic clone) PMID:38305711
- nrv2 (nervana 2): nrv2<k13315> (P-stage, somatic clone) PMID:38305711
- bark (bark beetle): bark<L200> (P-stage, somatic clone) PMID:38305711
- cold (coiled): cold<f05607> (P-stage, somatic clone) PMID:38305711
- rst (roughest): rst<6> PMID:15935781

Phenotype: cell-cell junction
